GLB1
Homo sapiens, Harmonizome dataset Pathway Commons Protein-Protein Interactions

galactosidase, beta 1. This gene encodes beta-galactosidase-1, a lysosomal enzyme that hydrolyzes the terminal beta-galactose from ganglioside substrates and other glycoconjugates. Defects in this gene are the cause of GM1-gangliosidosis and Morquio B syndrome. Multiple transcript variants encoding different isoforms have been found for this gene. [provided by RefSeq, Oct 2008] (NCBI Entrez Gene Database, 2720)

Link: http://www.ncbi.nlm.nih.gov/gene/2720
Set type: interacting protein
Association: protein-protein associations from low-throughput or high-throughput protein-protein interaction data
Measurement: association by data aggregation

Genes (148):
- NAXE (NAD(P)HX epimerase)
- DNAJB1 (DnaJ heat shock protein family (Hsp40) member B1)
- ACTB (actin beta)
- S100A4 (S100 calcium binding protein A4)
- HNRNPD (heterogeneous nuclear ribonucleoprotein D)
- SSBP1 (single stranded DNA binding protein 1)
- TK1 (thymidine kinase 1)
- BTF3 (basic transcription factor 3)
- HEXA (hexosaminidase subunit alpha)
- PSMB4 (proteasome 20S subunit beta 4)
- SOD2 (superoxide dismutase 2)
- UBC (ubiquitin C)
- ALPP (alkaline phosphatase, placental)
- PSAP (prosaposin)
- ANXA5 (annexin A5)
- PLOD1 (procollagen-lysine,2-oxoglutarate 5-dioxygenase 1)
- HNRNPR (heterogeneous nuclear ribonucleoprotein R)
- FKBP10 (FKBP prolyl isomerase 10)
- TOR1B (torsin family 1 member B)
- POFUT1 (protein O-fucosyltransferase 1)
- TAGLN2 (transgelin 2)
- MSN (moesin)
- NEU1 (neuraminidase 1)
- CMBL (carboxymethylenebutenolidase homolog)
- RMDN1 (regulator of microtubule dynamics 1)
- GBA1 (glucosylceramidase beta 1)
- ATP6V1A (ATPase H+ transporting V1 subunit A)
- ST13 (ST13 Hsp70 interacting protein)
- ATP6V0D1 (ATPase H+ transporting V0 subunit d1)
- TRAP1 (TNF receptor associated protein 1)
- NONO (non-POU domain containing octamer binding)
- TPP1 (tripeptidyl peptidase 1)
- YWHAZ (tyrosine 3-monooxygenase/tryptophan 5-monooxygenase activation protein zeta)
- GANAB (glucosidase II alpha subunit)
- EEF1B2 (eukaryotic translation elongation factor 1 beta 2)
- MATR3 (matrin 3)
- PEF1 (penta-EF-hand domain containing 1)
- HSD17B10 (hydroxysteroid 17-beta dehydrogenase 10)
- P4HB (prolyl 4-hydroxylase subunit beta)
- CTSD (cathepsin D)
- TKT (transketolase)
- NRF1 (nuclear respiratory factor 1)
- EIF4A1 (eukaryotic translation initiation factor 4A1)
- RPS10 (ribosomal protein S10)
- CYP19A1 (cytochrome P450 family 19 subfamily A member 1)
- ALDOA (aldolase, fructose-bisphosphate A)
- HSP90AA1 (heat shock protein 90 alpha family class A member 1)
- PGK1 (phosphoglycerate kinase 1)
- ALYREF (Aly/REF export factor)
- CPS1 (carbamoyl-phosphate synthase 1)
- RPN2 (ribophorin II)
- SYNCRIP (synaptotagmin binding cytoplasmic RNA interacting protein)
- HSPA1L (heat shock protein family A (Hsp70) member 1 like)
- ERP29 (endoplasmic reticulum protein 29)
- FOS (Fos proto-oncogene, AP-1 transcription factor subunit)
- ICAM1 (intercellular adhesion molecule 1)
- GALNS (galactosamine (N-acetyl)-6-sulfatase)
- HSPA5 (heat shock protein family A (Hsp70) member 5)
- HSPA1B (heat shock protein family A (Hsp70) member 1B)
- PSMB3 (proteasome 20S subunit beta 3)
- HIBCH (3-hydroxyisobutyryl-CoA hydrolase)
- AZU1 (azurocidin 1)
- PABPC1 (poly(A) binding protein cytoplasmic 1)
- LGALS3BP (galectin 3 binding protein)
- HNRNPAB (heterogeneous nuclear ribonucleoprotein A/B)
- HSP90B1 (heat shock protein 90 beta family member 1)
- LMNA (lamin A/C)
- PCBP2 (poly(rC) binding protein 2)
- P3H1 (prolyl 3-hydroxylase 1)
- HNRNPDL (heterogeneous nuclear ribonucleoprotein D like)
- PARP1 (poly(ADP-ribose) polymerase 1)
- PKM (pyruvate kinase M1/2)
- SLC25A5 (solute carrier family 25 member 5)
- ILF2 (interleukin enhancer binding factor 2)
- ANXA2 (annexin A2)
- SCARB2 (scavenger receptor class B member 2)
- HNRNPA1 (heterogeneous nuclear ribonucleoprotein A1)
- STS (steroid sulfatase)
- GAPDH (glyceraldehyde-3-phosphate dehydrogenase)
- HNRNPH3 (heterogeneous nuclear ribonucleoprotein H3)
- YWHAB (tyrosine 3-monooxygenase/tryptophan 5-monooxygenase activation protein beta)
- CCT5 (chaperonin containing TCP1 subunit 5)
- CSNK2B (casein kinase 2 beta)
- DDOST (dolichyl-diphosphooligosaccharide--protein glycosyltransferase non-catalytic subunit)
- HNRNPA2B1 (heterogeneous nuclear ribonucleoprotein A2/B1)
- SUMF2 (sulfatase modifying factor 2)
- CALM1 (calmodulin 1)
- CALR (calreticulin)
- PDIA4 (protein disulfide isomerase family A member 4)
- PRKCSH (PRKCSH beta subunit of glucosidase II)
- MPO (myeloperoxidase)
- NACA (nascent polypeptide associated complex subunit alpha)
- VAT1 (vesicle amine transport 1)
- ERO1A (endoplasmic reticulum oxidoreductase 1 alpha)
- ELAVL1 (ELAV like RNA binding protein 1)
- PDCD6 (programmed cell death 6)
- MSI2 (musashi RNA binding protein 2)
- LDHB (lactate dehydrogenase B)
- CLU (clusterin)
- CTSG (cathepsin G)
- CKMT1A (creatine kinase, mitochondrial 1A)
- CAPN6 (calpain 6)
- PTGES2 (prostaglandin E synthase 2)
- ATP5F1A (ATP synthase F1 subunit alpha)
- APOD (apolipoprotein D)
- EIF2S2 (eukaryotic translation initiation factor 2 subunit beta)
- ATP6V1B2 (ATPase H+ transporting V1 subunit B2)
- MAOA (monoamine oxidase A)
- CYP11A1 (cytochrome P450 family 11 subfamily A member 1)
- PRDX3 (peroxiredoxin 3)
- PPIA (peptidylprolyl isomerase A)
- RAB11B (RAB11B, member RAS oncogene family)
- HNRNPC (heterogeneous nuclear ribonucleoprotein C)
- PLK1 (polo like kinase 1)
- CTSA (cathepsin A)
- PRDX6 (peroxiredoxin 6)
- YWHAE (tyrosine 3-monooxygenase/tryptophan 5-monooxygenase activation protein epsilon)
- GM2A (ganglioside GM2 activator)
- FBXO6 (F-box protein 6)
- PDIA6 (protein disulfide isomerase family A member 6)
- DLST (dihydrolipoamide S-succinyltransferase)
- ATP5F1B (ATP synthase F1 subunit beta)
- VDAC1 (voltage dependent anion channel 1)
- GUSB (glucuronidase beta)
- H2AX (H2A.X variant histone)
- A2M (alpha-2-macroglobulin)
- ABHD10 (abhydrolase domain containing 10, depalmitoylase)
- CTNNBIP1 (catenin beta interacting protein 1)
- ENO1 (enolase 1)
- CFL1 (cofilin 1)
- HYOU1 (hypoxia up-regulated 1)
- HSPA9 (heat shock protein family A (Hsp70) member 9)
- VCP (valosin containing protein)
- SLC25A6 (solute carrier family 25 member 6)
- PRDX4 (peroxiredoxin 4)
- ASAH1 (N-acylsphingosine amidohydrolase 1)
- HSPD1 (heat shock protein family D (Hsp60) member 1)
- AIFM1 (apoptosis inducing factor mitochondria associated 1)
- TOR1A (torsin family 1 member A)
- VPS35 (VPS35 retromer complex component)
- TXNDC5 (thioredoxin domain containing 5)
- P4HA2 (prolyl 4-hydroxylase subunit alpha 2)
- MEPCE (methylphosphate capping enzyme)
- PRTN3 (proteinase 3)
- H4C6 (H4 clustered histone 6)
- ARL8B (ARF like GTPase 8B)
- TXNDC12 (thioredoxin domain containing 12)
- RPLP2 (ribosomal protein lateral stalk subunit P2)
